# ABalpappaapp

Organism: Caenorhabditis elegans
Source: Alliance of Genome Resources curated wild-type expression

embryonic cell

Genes expressed here (2):
- egl-18 (Putative transcription factor egl-18): (Nematoda Life Stage, in situ reporter) PMID:11532911
- elt-6 (Transcription factor elt-6): (Nematoda Life Stage, in situ reporter) PMID:11532911

Identifier: WBbt:0006068
Parent terms: is a apoptotic cell; is a embryonic cell
